Disease: Arnold-Chiari Malformation
Species: Homo sapiens
Database: Rat Genome Database disease ontology annotations
Description: A group of congenital malformations involving the brainstem, cerebellum, upper spinal cord, and surrounding bony structures. Type II is the most common, and features compression of the medulla and cerebellar tonsils into the upper cervical spinal canal and an associated MENINGOMYELOCELE. Type I features similar, but less severe malformations and is without an associated meningomyelocele. Type III has the features of type II with an additional herniation of the entire cerebellum through the bony defect involving the foramen magnum, forming an ENCEPHALOCELE. Type IV is a form a cerebellar hypoplasia. Clinical manifestations of types I-III include TORTICOLLIS; opisthotonus; HEADACHE; VERTIGO; VOCAL CORD PARALYSIS; APNEA; NYSTAGMUS, CONGENITAL; swallowing difficulties; and ATAXIA. (From Menkes, Textbook of Child Neurology, 5th ed, p261; Davis, Textbook of Neuropathology, 2nd ed, pp236-46)
Identifier: DOID:9001900
Synonyms: Arnold Chiari deformity; Arnold Chiari Malformation, Type 1; Arnold Chiari Malformation, Type 2; Arnold Chiari Malformation, Type 3; Arnold Chiari Malformation, Type 4; Arnold Chiari Malformation Type I
Parent terms: is a neural tube defect
Evidence codes: EXP inferred from experiment; IAGP association of genotype and phenotype

Genes annotated directly (20):
- ASH1L (ASH1 like histone lysine methyltransferase): IAGP from ClinVar PMID:25741868
- DPF2 (double PHD fingers 2): IAGP from ClinVar PMID:25741868
- PPM1D (protein phosphatase, Mg2+/Mn2+ dependent 1D): IAGP from ClinVar PMID:25741868
- COL6A5 (collagen type VI alpha 5 chain): IAGP PMID:33974636
- LARP7 (La ribonucleoprotein 7, transcriptional regulator): IAGP from ClinVar PMID:25741868
- FGFR2 (fibroblast growth factor receptor 2): IAGP from ClinVar PMID:10067911
- NONO (non-POU domain containing octamer binding): IAGP from ClinVar PMID:25741868
- SETD2 (SET domain containing 2, histone lysine methyltransferase): IAGP from ClinVar PMID:25741868
- ERF (ETS2 repressor factor): EXP from CTD PMID:23354439
- PIK3CA (phosphatidylinositol-4,5-bisphosphate 3-kinase catalytic subunit alpha): IAGP from ClinVar PMID:22729224
- CREBBP (CREB binding lysine acetyltransferase): IAGP from ClinVar PMID:25741868
- MAP2K2 (mitogen-activated protein kinase kinase 2): IAGP from ClinVar PMID:17366577
- USP9X (ubiquitin specific peptidase 9 X-linked): IAGP from ClinVar PMID:28492532
- MECP2 (methyl-CpG binding protein 2): IAGP from ClinVar PMID:28186668
- CAMTA1 (calmodulin binding transcription activator 1): IAGP from ClinVar PMID:25741868
- TRPV4 (transient receptor potential cation channel subfamily V member 4): IAGP from ClinVar PMID:15152081
- PTEN (phosphatase and tensin homolog): IAGP from ClinVar PMID:25263454
- PHIP (PHIP subunit of CUL4-Ring ligase complex): IAGP from ClinVar PMID:25741868
- ARID1B (AT-rich interaction domain 1B): IAGP from ClinVar; IAGP from ClinVar PMID:10361086; IAGP from ClinVar PMID:23815551
- FREM1 (FRAS1 related extracellular matrix 1): IAGP from ClinVar PMID:25741868

Genes annotated directly: IAGP from ClinVar (6):
DNMT3A, KMT5B, NFIA, PIK3R1, SYNGAP1, VARS2
